Pathway: Transport of Mature mRNAs Derived from Intronless Transcripts
Species: Rattus norvegicus
Database: Reactome, Enrichment Map gene sets
Identifier: R-RNO-159234.1
Note: members projected from human orthologs

Genes (40):
Aaas, Alyref, Cpsf1, Cpsf2, Cpsf3, Cpsf4, Eif4e, Fip1l1, Ncbp1, Ncbp2, Ndc1, Nup107, Nup133, Nup153, Nup155, Nup160, Nup188, Nup205, Nup210, Nup214, Nup35, Nup37, Nup42, Nup43, Nup50,
Nup54, Nup58, Nup62, Nup85, Nup88, Nup93, Nup98, Nxf1, Pom121, Rae1, Ranbp2, Sec13, Slbp, Sympk, Tpr
